Organism: Homo sapiens
Source: miEAA, miRPathDB GO Biological process mature

microRNAs (15):
hsa-miR-223-3p, hsa-miR-182-5p, hsa-miR-21-5p, hsa-miR-9-5p, hsa-miR-630, hsa-miR-133b, hsa-miR-490-5p, hsa-let-7g-3p, hsa-let-7a-2-3p, hsa-miR-126-3p, hsa-miR-125b-1-3p, hsa-miR-29a-3p, hsa-miR-133a-3p, hsa-miR-155-5p, hsa-miR-203a-3p

microRNA set: cellular response to amyloid-beta
